Organism: Xenopus laevis
Source: Alliance of Genome Resources disease annotations
Evidence codes: IEA electronic annotation

Associated genes (1):
- mbtps2.L (membrane bound transcription factor peptidase, site 2 L homeolog): implicated via orthology, IEA based on MBTPS2 (Hsa)

Disease: osteogenesis imperfecta type 19
An osteogenesis imperfecta characterized by prenatal fractures and generalized osteopenia, with severe short stature in adulthood, variable scoliosis and pectal deformity, and marked anterior angulation of the tibia that has material basis in hemizygous mutation in MBTPS2 on chromosome Xp22.12.
Identifier: DOID:0111847
Synonyms: OI19; osteogenesis imperfecta type XIX
Parent terms: is a X-linked recessive disease; is a osteogenesis imperfecta
